Set: Social Communication Disorder
Species: Homo sapiens
Database: Enrichr library GeDiPNet 2023
Set type: genes associated with a disease
Resource: http://gedipnet.bicnirrh.res.in/

Genes (23):
DNAJC6 PRKN UCHL1 PTEN ALG11 KMT2A LRRK2 NRXN1 PINK1 HTRA2 VPS13C MED12 TBR1 IQSEC2 TUBB3 PARK7 SNCA CNTNAP2 SLC6A8 GABRA5 PODXL ADNP HGSNAT
